Structure: VB4
Species: Caenorhabditis elegans
Database: Alliance of Genome Resources curated wild-type expression
Description: Ventral cord motor neuron, innervates ventral body muscles
Identifier: WBbt:0004638
Parent terms: is a ventral cord neuron; is a VB neuron

Genes expressed here (39):
- del-1 (Amiloride-sensitive sodium channel subunit alpha;Degenerin del-1): (L3 larva Ce, in situ reporter) PMID:28677525; (adult Ce, in situ reporter) PMID:28677525; 2 more
- ceh-100 (Homeobox domain-containing protein): (L4 larva Ce, expression assay) PMID:32814896
- unc-62 (Homeobox protein unc-62): (L4 larva Ce, in situ reporter) PMID:32814896
- ceh-58 (Homeobox domain-containing protein): (L4 larva Ce, expression assay) PMID:32814896
- ceh-82 (Homeobox domain-containing protein): (L4 larva Ce, in situ reporter) PMID:32814896
- cfi-1 (AT-rich interactive domain-containing protein cfi-1): (larva Ce, in situ reporter) PMID:28677525; (adult Ce, in situ reporter) PMID:28677525
- ceh-41 (Homeobox domain-containing protein): (L4 larva Ce, in situ reporter) PMID:32814896
- unc-3 (Transcription factor unc-3): (Nematoda Life Stage, expression assay) PMID:31902393
- lin-39 (Homeobox protein lin-39): (Nematoda Life Stage, in situ reporter) PMID:35226663; (L4 larva Ce, in situ reporter) PMID:32814896; 1 more
- nsy-7 (Transcription factor nsy-7): (L4 larva Ce, in situ reporter) PMID:32814896
- ceh-20 (Homeobox protein ceh-20): (L4 larva Ce, expression assay) PMID:32814896
- pag-3 (Zinc finger protein GFI1 homolog pag-3): (Nematoda Life Stage, immunohistochemistry) PMID:11923211; (Nematoda Life Stage, in situ reporter) PMID:9169852
- unc-17 (Vesicular acetylcholine transporter unc-17): (Nematoda Life Stage, in situ reporter) PMID:26705699
- unc-6 (Netrin unc-6): (Nematoda Life Stage, in situ reporter) PMID:8562088
- mab-5 (Homeobox protein mab-5): (L4 larva Ce, in situ reporter) PMID:32814896
- ceh-38 (Homeobox protein ceh-38;One cut domain family member): (L4 larva Ce, in situ reporter) PMID:32814896
- ceh-30 (Homeobox protein ceh-30): (L4 larva Ce, in situ reporter) PMID:32814896
- ceh-39 (Homeobox protein ceh-39): (L4 larva Ce, in situ reporter) PMID:32814896
- acr-2 (Acetylcholine receptor subunit beta-type acr-2): (Nematoda Life Stage, in situ reporter) PMID:33378642
- ceh-88 (Homeobox domain-containing protein): (L4 larva Ce, in situ reporter) PMID:32814896
- ptl-1 (Microtubule-associated protein): (Nematoda Life Stage, in situ reporter) PMID:18807071
- zfh-2 (Zinc Finger and Homeobox;Zinc finger homeobox protein 4;Zinc finger protein): (L4 larva Ce, expression assay) PMID:32814896
- ceh-21 (Homeobox protein ceh-21): (L4 larva Ce, in situ reporter) PMID:32814896
- ceh-74 (Homeobox domain-containing protein): (L4 larva Ce, in situ reporter) PMID:32814896
- cho-1 (High-affinity choline transporter 1): (Nematoda Life Stage, in situ reporter) PMID:26705699
- dbl-1 (Protein dbl-1): (Nematoda Life Stage, in situ reporter) PMID:9847238
- ceh-48 (One cut domain family member): (L4 larva Ce, in situ reporter) PMID:32814896
- ceh-13 (Homeobox protein ceh-13): (L4 larva Ce, in situ reporter) PMID:32814896
- lin-41 (Protein lin-41): (Nematoda Life Stage, expression assay) PMID:35622497
- ceh-18 (Homeobox protein ceh-18;POU domain protein): (L4 larva Ce, in situ reporter) PMID:32814896
- bnc-1 (Basonuclin zinc finger protein homolog): (larva Ce, expression assay) PMID:28677525; (adult Ce, expression assay) PMID:28677525
- vab-3 (Paired box protein 6 homolog): (L4 larva Ce, in situ reporter) PMID:32814896
- exc-7 (RRM domain-containing protein): (Nematoda Life Stage, immunohistochemistry) PMID:10403820; (newly molted young adult hermaphrodite Ce, expression assay) PMID:32550450
- ace-2 (Carboxylic ester hydrolase): (Nematoda Life Stage, in situ reporter) PMID:26705699
- flp-3 (TPLGTMRF-amide): (dauer larva Ce, in situ reporter) PMID:33378642
- ceh-12 (Homeobox domain-containing protein;Homeobox protein ceh-12): (L4 larva Ce, in situ reporter) PMID:32814896; (Nematoda Life Stage, in situ reporter) PMID:17289921
- ceh-89 (Homeodomain-only protein): (L4 larva Ce, expression assay) PMID:32814896
- ceh-44 (Homeobox protein cut-like ceh-44): (L4 larva Ce, expression assay) PMID:32814896
- acr-5 (Acetylcholine receptor subunit alpha-type acr-5): (Nematoda Life Stage, in situ reporter) PMID:33378642
